Organism: Rattus norvegicus
Source: Gene Ontology annotations
Aspect: biological process
Evidence codes: ISO sequence orthology

Genes annotated directly (1):
- Fbln5 (fibulin 5): involved in, ISO

GO term: intramembranous bone growth
The increase in size or mass of an intramembranous bone that contributes to the shaping of the bone.
Identifier: GO:0098867
Parent terms: is a bone growth
